Organism: Homo sapiens
Source: Human Reference Atlas ASCT+B tables
Organ: lung

Gene markers (8):
PDGFRA ACTA2 C1QTNF7 LTBP2 COL1A2 MFAP4 DCN MYH11

Protein markers (2):
- alpha smooth muscle actin
- ACTA2 (actin alpha 2, smooth muscle)

Cell type: secondary crest myofibroblast, lung
Located in: lung connective tissue
